# neuromuscular process controlling posture

Organism: Danio rerio
Source: ZFIN single-gene phenotypes, by affected structure or process
Aspect: biological process

Any process in which an organism voluntarily modulates its posture, the alignment of its anatomical parts.

Genes whose perturbation gives this phenotype (1):
- ruz: (disrupted) ruz<tk258/tk258> (TL) ZDB-PUB-070813-8

Further genes annotated to more specific terms (2):
otog, synj1

Identifier: GO:0050884
Synonyms: regulation of posture
Parent terms: is a neuromuscular process
Child terms with annotated genes: proprioception (2)
